Set: Breast MCF-10A BTO:0001939 MCF10a R1-1
Species: Homo sapiens
Database: Enrichr library ProteomicsDB 2020
Set type: proteins with high abundance in a cell line or tissue by mass spectrometry
Resource: https://www.proteomicsdb.org/

Genes (156):
A2M, ABAT, ABCG1, ACTG1, ADAT1, AHDC1, ANP32B, APOA1, ARHGAP39, ATIC, BARD1, BCAS1, BCOR, BTF3, CASZ1, CBFA2T2, CLIC3, CSPP1, DCD, DERL1, DSC3, DYNLRB1, EEF1A2, EEF1B2, EEF2,
ELL, EPC1, EVI5, FAAP100, FAU, FBXO11, FCER1G, FOXA1, G6PD, GAPDH, GIPC2, GLRX3, GTF2IRD1, HGFAC, HNRNPAB, HSP90AB2P, HSPA8, HTRA1, INTS8, IRAK4, ITGB8, JUP, KATNAL2, KAZN, KDM6A,
KRT1, KRT10, KRT14, KRT16, KRT17, KRT5, KRT6A, KRT9, LAMA3, LAMC2, LARP6, LATS1, LLPH, LMTK2, LRRC59, LSM4, LSM5, LXN, LYST, MAGOH, MANSC1, MAOB, MAPK7, MRPS18C, MYD88,
NAP1L1, NDEL1, NTAQ1, OLA1, OR1M1, OXNAD1, PARVA, PCMT1, PFN1, PHF12, PHF21A, PLXNA2, POLI, PON2, PPP1R9A, PSMC3, PYGM, PZP, QPRT, RALB, RBM3, REST, RGL2, RPL11, RPL21,
RPL23, RPL24, RPL27, RPL3, RPL31, RPL6, RPL7, RPL7A, RPL9P8, RPLP1, RPS10, RPS12, RPS13, RPS16, RPS18, RPS19, RPS2, RPS21, RPS23, RPS7, RPS9, RPSA, RTN3, RUNDC1, S100A10,
S100A2, SENP6, SERPINB5, SERPINC1, SERPIND1, SERPINH1, SFN, SIK2, SLC16A2, SLC3A2, SNX14, SREBF2, STARD13, STUB1, TACSTD2, TBX3, TGFBI, TGM3, TNRC18, TNRC6C, TPCN1, TRERF1, TRIM29, TTC21B, TTC28,
TUBB4A, TUBB4B, TXNDC17, USP40, WRN, ZBTB2
